# activin receptor signaling pathway (GO:0032924)

Organism: Drosophila melanogaster
Source: FlyEnrichr library GO Biological Process GeneRIF Predicted zscore
Set type: genes predicted for the term from their co-expression with genes already linked to it

Genes (16):
- Ada2a (transcriptional Adaptor 2a)
- Ada3 (transcriptional Adaptor 3)
- alpha-Cat (alpha Catenin)
- aPKC (atypical protein kinase C)
- Eogt (EGF-domain O-GlcNAc transferase)
- Eph (Eph receptor tyrosine kinase)
- Ephrin (ephrin)
- exd (extradenticle)
- gammaTub23C (gamma-Tubulin at 23C)
- Grip75 (Grip75)
- hpo (hippo)
- r2d2 (r2d2)
- sinu (sinuous)
- sxc (super sex combs)
- Utx (Utx histone demethylase)
- Zyx (Zyxin)
